microRNA set: embryonic camera-type eye development (GO:0031076)
Species: Mus musculus
Database: miEAA, GO Annotations indirect mature

microRNAs (36):
mmu-miR-26a-5p, mmu-miR-200b-3p, mmu-miR-124-3p, mmu-miR-466i-5p, mmu-miR-200c-3p, mmu-miR-181b-5p, mmu-miR-374b-5p, mmu-miR-188-3p, mmu-miR-686, mmu-miR-669f-3p, mmu-miR-673-5p, mmu-let-7b-5p, mmu-miR-377-3p, mmu-miR-3473a, mmu-miR-429-3p, mmu-miR-344d-3p, mmu-miR-340-5p, mmu-miR-344e-3p, mmu-miR-181a-5p, mmu-miR-5135, mmu-miR-31-5p, mmu-miR-410-3p, mmu-miR-466d-5p, mmu-miR-185-5p, mmu-miR-20a-5p,
mmu-miR-882, mmu-miR-653-5p, mmu-miR-369-3p, mmu-miR-466k, mmu-miR-1912-3p, mmu-miR-466l-5p, mmu-miR-139-5p, mmu-miR-1943-5p, mmu-miR-181d-5p, mmu-miR-181c-5p, mmu-miR-17-5p
